Gene list: OBESITY (EXTREME)
Species: Homo sapiens
Database: Enrichr library GWAS Catalog 2025
Set type: genes mapped to variants associated with a trait
Resource: https://www.ebi.ac.uk/gwas

Genes (30):
ITPR3, GNPDA2, CEP120, MC4R, RTN4, KLRB1, ADCY3, PFKFB3, MLN, FTO, RARB, MACROD2, RFTN1, MUC15, CABP5, ZNF248, TRAM1L1, TMEM18, PRF1, FAIM2, SEC16B, SULT1A1, TFAP2B, SLC7A14, RGS6,
DNAJC27, NEGR1, FBN2, CAMK1G, RBFOX1
